microRNA set: 18402656
Species: Homo sapiens
Database: miEAA, miRBase Pubmed precursor

microRNAs (6):
- hsa-mir-1251
- hsa-mir-1468
- hsa-mir-1469
- hsa-mir-1470
- hsa-mir-1471
- hsa-mir-675
